Phenotype: whorled hair
Species: Mus musculus
Database: Mouse Genome Informatics, Mammalian Phenotype annotations of single-gene genotypes
Description: an area of hair growing opposite in direction to the rest of the hair, a curl or swirl
Identifier: MP:0009457
Parent terms: is a abnormal coat appearance

Genes whose perturbation gives this phenotype (2):
- Krt71 (keratin 71): Krt71<Ca-d>/Krt71<Ca-d>; Krt71<Ca-d>/Krt71<+>
- Celsr1 (cadherin, EGF LAG seven-pass G-type receptor 1): Celsr1<tm1.1Fati>/Celsr1<tm1.1Fati> PMID:19357712
